chr1 22372462 22372790
Arabidopsis thaliana, miEAA, miRBase Cluster precursor

microRNAs (2):
ath-MIR4227, ath-MIR5022
